Organism: Escherichia coli K-12 MG1655
Source: iModulonDB, dataset modulome
Method: independent component analysis of an RNA expression compendium
Expression variance explained: 0.11%

Member genes:
- phoE (b0241): outer membrane porin PhoE [Cell wall/membrane/envelope biogenesis]
- phoA (b0383): alkaline phosphatase [Inorganic ion transport and metabolism]
- phoB (b0399): DNA-binding transcriptional dual regulator PhoB [Transcription]
- phoR (b0400): sensory histidine kinase PhoR [Signal transduction mechanisms]
- phoU (b3724): negative regulator of the pho regulon [Inorganic ion transport and metabolism]
- pstB (b3725): phosphate ABC transporter ATP binding subunit [Inorganic ion transport and metabolism]
- pstA (b3726): phosphate ABC transporter membrane subunit PstA [Inorganic ion transport and metabolism]
- pstC (b3727): phosphate ABC transporter membrane subunit PstC [Inorganic ion transport and metabolism]
- pstS (b3728): phosphate ABC transporter periplasmic binding protein [Inorganic ion transport and metabolism]

iModulon: Phosphate-1 iModulon
Regulator: PhoB
Function: Inorganic phosphate sensing, transport, and production
Category: Phosphate Metabolism
Overlap with the known regulon: precision 100%, recall 19%
